microRNA set: positive regulation of protein complex disassembly
Species: Homo sapiens
Database: miEAA, miRPathDB GO Biological process mature

microRNAs (7):
hsa-miR-203a-3p, hsa-miR-125b-5p, hsa-miR-548ad-3p, hsa-miR-4464, hsa-miR-145-5p, hsa-miR-140-5p, hsa-miR-4748
